Aphalangy of the hands
Homo sapiens, Human Phenotype Ontology gene annotations

Absence of a digit or of one or more phalanges of a finger.

Identifier: HP:0005886
Parent terms: is a Aplasia/Hypoplasia of the phalanges of the hand

Genes with this phenotype in their diseases (1):
- RECQL4 (RecQ like helicase 4): Baller-Gerold syndrome (OMIM:218600)
